# enoyl-CoA hydratase activity

Organism: Aspergillus nidulans FGSC A4
Source: Gene Ontology annotations
Aspect: molecular function
Evidence codes: IBA biological aspect of ancestor; IEA electronic annotation; ISA sequence alignment; ISO sequence orthology

Catalysis of the reaction: a 3-hydroxy-fatty acyl-CoA = a enoyl-CoA + H2O. This reaction usually occurs in the reverse direction, leading to the reduction of the double bound of enoyl-CoA in position 2 or 3. Specific reactions catalyzed include: a 4-saturated-(3S)-3-hydroxyacyl-CoA = a (3E)-enoyl-CoA + H2O and a (3S)-3-hydroxyacyl-CoA = a (2E)-enoyl-CoA + H2O.

Genes annotated directly (5):
- ANIA_02577 (putative peroxisomal dehydratase): enables, IEA
- ANIA_02896 (putative mitochondrial methylglutaconyl-CoA hydratase (Auh)): enables, IBA
- ANIA_09041 (uncharacterized protein): enables, IEA
- echA (enoyl-CoA hydratase echA): enables, IEA; ISA PMID:15554960
- mfp (bifunctional hydroxyacyl-CoA dehydrogenase/enoyl-CoA hydratase FOX2): enables, IBA; IEA; ISO PMID:15554960

Further genes annotated to more specific terms (1):
ANIA_05000

Identifier: GO:0004300
Synonyms: 3-hydroxy-fatty acyl-CoA dehydratase; 3-hydroxyacyl-CoA dehydratase; short-chain enoyl-CoA hydratase activity
Parent terms: is a hydro-lyase activity
Child terms with annotated genes: 3-hydroxyacyl-CoA dehydratase activity (2)
